# multilineage

Organism: Homo sapiens
Source: Harmonizome dataset GeneRIF Biological Term Annotations
Set type: biological term
Association: gene-biological term associations from literature-supported statements describing functions of genes
Measurement: association by literature curation

Genes (18):
- MLF1 (myeloid leukemia factor 1)
- CTNNB1 (catenin beta 1)
- CDH16 (cadherin 16)
- MIR299 (microRNA 299)
- CD34 (CD34 molecule)
- NPM1 (nucleophosmin 1)
- CEBPA (CCAAT enhancer binding protein alpha)
- LIF (LIF interleukin 6 family cytokine)
- RUNX1 (RUNX family transcription factor 1)
- FGFR1 (fibroblast growth factor receptor 1)
- RAC1 (Rac family small GTPase 1)
- NOTCH1 (notch receptor 1)
- MECOM (MDS1 and EVI1 complex locus)
- GNLY (granulysin)
- FANCL (FA complementation group L)
- ENG (endoglin)
- KIT (KIT proto-oncogene, receptor tyrosine kinase)
- TGFB1 (transforming growth factor beta 1)
